Set: HP_DACRYOCYSTITIS
Species: Homo sapiens
Database: MSigDB 2026.2.Hs, Human Phenotype Ontology
Description: Dacryocystitis. Inflammation of the nasolacrimal sac. [https://orcid.org/0000-0002-0736-9199]
Exact source: HP:0000620

Members (9):
- HLA-DRB1 (major histocompatibility complex, class II, DR beta 1)
- SATB2 (SATB homeobox 2)
- LEMD3 (LEM domain containing 3)
- IGSF3 (immunoglobulin superfamily member 3)
- TP63 (tumor protein p63)
- PIK3CD (phosphatidylinositol-4,5-bisphosphate 3-kinase catalytic subunit delta)
- FGFR2 (fibroblast growth factor receptor 2)
- PRMT7 (protein arginine methyltransferase 7)
- BTNL2 (butyrophilin like 2)
